microRNA set: CUCUCCA
Species: Mus musculus
Database: miEAA, miRBase Seed family mature

microRNAs (2):
mmu-miR-3473c, mmu-miR-7649-3p
